# ribosylnicotinamide kinase activity

Organism: Xenopus laevis
Source: Gene Ontology annotations
Aspect: molecular function
Evidence codes: IEA electronic annotation

Catalysis of the reaction: beta-nicotinamide D-riboside + ATP = beta-nicotinamide D-ribonucleotide + ADP + H+.

Genes annotated directly (3):
- nmrk1.L (nicotinamide riboside kinase 1 L homeolog): enables, IEA
- nmrk2.L (nicotinamide riboside kinase 2 L homeolog): enables, IEA
- nmrk2.S (nicotinamide riboside kinase 2 S homeolog): enables, IEA

Identifier: GO:0050262
Synonyms: nicotinamide riboside kinase activity
Parent terms: is a kinase activity; is a phosphotransferase activity, alcohol group as acceptor
